trans-synaptic signaling by BDNF, modulating synaptic transmission
Mus musculus, Gene Ontology annotations

Cell-cell signaling between presynapse and postsynapse, via the vesicular release and reception of brain derived neurotrophic factor (BDNF), that modulates the synaptic transmission properties of the synapse.

Identifier: GO:0099183
Parent terms: is a trans-synaptic signaling by BDNF; is a trans-synaptic signaling, modulating synaptic transmission
Aspect: biological process
Evidence codes: EXP inferred from experiment; IDA direct assay; IEP expression pattern; IMP mutant phenotype

Genes annotated directly (4):
- Plg (plasminogen): involved in, IDA (occurs in Schaffer collateral - CA1 synapse) PMID:15486301; IDA (occurs in glutamatergic synapse; occurs in hippocampal formation) PMID:15486301; IEP (occurs in Schaffer collateral - CA1 synapse) PMID:15486301; IEP (occurs in glutamatergic synapse; occurs in hippocampal formation) PMID:15486301; 2 more
- Bdnf (brain derived neurotrophic factor): involved in, EXP (occurs in glutamatergic synapse; occurs in hippocampal formation) PMID:19448629; IDA (occurs in glutamatergic synapse; occurs in hippocampal formation) PMID:19448629
- Ntrk2 (neurotrophic tyrosine kinase, receptor, type 2): involved in, IDA (occurs in striatum) PMID:24991961; IMP (occurs in striatum) PMID:24991961
- Plat (plasminogen activator, tissue): involved in, IDA (occurs in Schaffer collateral - CA1 synapse) PMID:15486301; IDA (occurs in glutamatergic synapse; occurs in hippocampal formation) PMID:15486301; IMP (occurs in Schaffer collateral - CA1 synapse) PMID:15486301; IMP (occurs in glutamatergic synapse; occurs in hippocampal formation) PMID:15486301
